Set: Trigeminal_ganglion (part 2 of 2)
Species: Homo sapiens
Database: Enrichr library Jensen TISSUES
Set type: genes or proteins expressed in a tissue or cell type
Resource: http://tissues.jensenlab.org/

Genes, continued:
MRFAP1L1 MROH2B MRPL11 MRPL12 MRPL14 MRPL18 MRPL19 MRPL2 MRPL20 MRPL23 MRPL24 MRPL28 MRPL33 MRPL35 MRPL40 MRPL41 MRPL45 MRPL47 MRPL48 MRPL50 MRPL52 MRPL57 MRPL9 MRPS10 MRPS11
MRPS14 MRPS15 MRPS18A MRPS18B MRPS23 MRPS25 MRPS26 MRPS33 MRPS34 MRPS35 MRPS5 MSANTD3-TMEFF1 MSH3 MSH5 MSI1 MSL1 MSL3 MSMO1 MSN MSRB1 MT-ND6 MT3 MT4 MTARC1 MTARC2
MTCH1 MTCH2 MTCP1 MTDH MTHFD1 MTHFD2 MTHFR MTHFS MTIF3 MTM1 MTMR6 MTPN MTR MTREX MTRFR MTSS2 MTUS1 MUC19 MUC3A MUS81 MUTYH MVP MXI1 MXRA7 MXRA8
MYBL2 MYC MYCBPAP MYCT1 MYD88 MYDGF MYF5 MYG1 MYH1 MYH10 MYH14 MYH4 MYH7B MYH9 MYL10 MYL12A MYL12B MYL6 MYL6B MYL9 MYLK MYLK3 MYNN MYO10 MYO18B
MYO1D MYO1F MYO3A MYO5B MYO7B MYO9A MYO9B MYRF MYT1 MZB1 N4BP2L2 NAA10 NAA16 NAA20 NAA50 NAAA NAALADL2 NAB2 NABP2 NACC1 NADK2 NAE1 NAGK NAMPT NAMPTP1
NANS NAP1L1 NAPA NAPRT NARF NARS1 NASP NAT16 NAT9 NBEA NBEAL1 NBL1 NCAPD3 NCAPG2 NCBP2 NCK2 NCKAP1 NCKAP1L NCLN NCOA1 NCOA3 NCOA4 NCOA7 NCOR2 NCSTN
NDE1 NDEL1 NDFIP1 NDRG1 NDRG2 NDRG3 NDST1 NDUFA1 NDUFA11 NDUFA12 NDUFA9 NDUFAB1 NDUFAF3 NDUFAF5 NDUFB1 NDUFB10 NDUFB11 NDUFB2 NDUFB4 NDUFB5 NDUFB6 NDUFB7 NDUFB8 NDUFB9 NDUFC1
NDUFC2 NDUFS2 NDUFS3 NDUFS4 NDUFS5 NDUFS6 NDUFS8 NDUFV1 NDUFV2 NEBL NECAB1 NECAB3 NECTIN2 NEDD1 NEDD8 NEFH NEFM NEIL1 NEK7 NES NET1 NEXN NFAM1 NFATC4 NFE2L1
NFE2L2 NFIC NFKBIA NFU1 NFYB NGFR NGLY1 NGRN NHERF1 NHP2 NIBAN2 NIFK NIN NINL NIPAL1 NIPAL2 NIPSNAP1 NIT1 NKAIN4 NKAP NKIRAS2 NKTR NLGN1 NLRX1 NMB
NME1-NME2 NME4 NME7 NNAT NNMT NOAZFP NOB1 NOL10 NOL11 NOL3 NOL4L NOL6 NOL7 NOL9 NOLC1 NOM1 NONO NOP10 NOP2 NOP53 NOP56 NOSIP NOTCH2NLA NOTCH3 NOTCH4
NPAS3 NPC2 NPDC1 NPHP3 NPLOC4 NPM1 NPPA NPR1 NPR2 NPRL2 NR1D1 NR2C2 NR2F1 NR2F2 NR3C1 NRBP2 NRDC NRK NRN1 NRSN2 NSA2 NSFL1C NSL1 NSMCE4A NSRP1
NT5C NT5C1B NT5C2 NT5C3B NT5E NTAN1 NUBP2 NUBPL NUCB1 NUCB2 NUCKS1 NUCLEOLIN NUDCD1 NUDT1 NUDT11 NUDT12 NUDT3 NUDT4 NUDT9 NUF2 NUMB NUMBL NUP210L NUP43 NUP50
NUP93 NUPR1 NUTM2F NXF1 NXN NXPE1 NXPH3 NXPH4 NYAP2 OAS3 OAT OAZ1 OCA2 OCIAD1 OCSTAMP OFD1 OGFR OGT OLA1 OPCML OPTN OR10G7 OR2H1 OR52K1 OR5T3
OR7A10 OR8J3 ORAI3 OS9 OSBP OSBPL1A OSBPL8 OTUD4 OTUD6B OVOL2 OXA1L OXCT1 P2RY6 P4HA1 P4HB P4HTM PA2G4 PABPC4 PACS1 PADI1 PAGE3 PAK1IP1 PAK3 PAK4 PALLD
PALM2AKAP2 PAM PAM16 PAN3 PAPOLA PAPPA2 PAPSS1 PAQR4 PAQR6 PARK7 PARP1 PARP10 PARP4 PARP8 PATJ PAXBP1 PBX2 PBXIP1 PCBP1 PCBP2 PCBP4 PCDH10 PCDH11X PCDH12 PCDHGC4
PCF11 PCGF3 PCK1 PCMT1 PCNP PCP4 PDAP1 PDCD10 PDCD4 PDCD6IP PDCL PDCL2 PDCL3 PDE12 PDE4B PDE5A PDE6C PDGFC PDHB PDIA3 PDIA4 PDIA5 PDIA6 PDLIM1 PDLIM4
PDLIM5 PDXDC1 PDXK PDZD9 PDZRN3 PEA15 PEBP1 PELI1 PELP1 PEPD PER2 PER3 PEX12 PFDN4 PFDN5 PFKFB3 PFKFB4 PFKL PFKM PFKP PFN1 PFN2 PGAM1 PGAM4 PGAP2
PGBD2 PGK1 PGLS PGM2 PGRMC1 PGRMC2 PHACTR1 PHB1 PHB2 PHF1 PHF10 PHF20 PHF20L1 PHF3 PHF6 PHLDA1 PHLDB1 PHLDB2 PHYHIP PI4KA PI4KB PIANP PICALM PIGC PIGK
PIGO PIGR PIGT PIGV PIH1D1 PIK3C2A PIK3IP1 PIK3R1 PILRB PIM2 PIN4 PIP PIP4K2B PIP4K2C PIPOX PITHD1 PITPNA PITPNB PITPNC1 PITPNM1 PITPNM2 PITX2 PIWIL1 PIWIL2 PIWIL4
PJA2 PJVK PKHD1L1 PKIA PKIG PKM PLA2G2A PLA2G2C PLAAT4 PLAG1 PLAUR PLCD1 PLCD3 PLCE1 PLCL2 PLCXD1 PLD2 PLEC PLEK2 PLEKHA7 PLEKHB1 PLEKHB2 PLEKHG5 PLEKHG6 PLEKHH2
PLEKHJ1 PLEKHM2 PLEKHO2 PLIN3 PLOD1 PLOD3 PLP1 PLP2 PLPP1 PLPP3 PLPP7 PLPPR2 PLS3 PLTP PMP2 PMP22 PMPCB PNISR PNKD PNMA1 PNPLA6 PNPO PNPT1 PNRC1 PNRC2
POC1B POFUT3 POGZ POLD1 POLDIP3 POLE3 POLG POLR1G POLR2A POLR2B POLR2F POLR2G POLR2J POLR2J3 POLR2K POLR2L POLR3H POLR3K POM121 POM121C POMP PON2 POTEF POU1F1 POU2F3
POU3F2 POU6F2 PP2D1 PPA1 PPA2 PPARA PPCS PPHLN1 PPIG PPIH PPIL3 PPIL4 PPM1A PPM1B PPM1K PPP1CB PPP1CC PPP1R11 PPP1R13B PPP1R13L PPP1R14A PPP1R15A PPP1R3B PPP1R8 PPP2CB
PPP2R1A PPP2R5A PPP2R5B PPP2R5D PPP3CA PPP3CB PPP4R1 PPP4R3A PPP4R3B PPP6C PPP6R1 PPP6R2 PPP6R3 PPRC1 PPT1 PPT2 PRADC1 PRAF2 PRAM1 PRCC PRCP PRDM11 PRDM15 PRDM4 PRDX1
PRDX2 PRDX3 PRDX4 PRDX5 PRDX6 PRELID1 PRELID3B PRELP PREPL PRICKLE1 PRICKLE2 PRICKLE4 PRKACA PRKACB PRKACG PRKAG1 PRKAR1A PRKAR1B PRKAR2A PRKCI PRKCQ PRKCSH PRKG1 PRKRA PRMT1
PRMT9 PRNP PRODH PROSER2 PRPF3 PRPF38A PRPF6 PRPH PRPSAP1 PRPSAP2 PRR12 PRR13 PRR14 PRRT3 PRRX2 PRSS23 PRSS48 PRSS54 PRTFDC1 PRUNE1 PRUNE2 PRX PRXL2B PSAP PSD4
PSENEN PSG1 PSIP1 PSMA1 PSMA4 PSMA6 PSMA7 PSMB1 PSMB2 PSMB3 PSMB4 PSMB5 PSMB6 PSMB7 PSMC1 PSMC2 PSMC3 PSMC4 PSMC5 PSMC6 PSMD1 PSMD10 PSMD11 PSMD13 PSMD2
PSMD3 PSMD4 PSMD6 PSMD8 PSME1 PSME2 PSMF1 PSMG1 PSMG2 PSTK PTCHD3 PTDSS1 PTGER2 PTGES3 PTGR1 PTK2 PTOV1 PTP4A1 PTP4A2 PTPN11 PTPN12 PTPN13 PTPN18 PTPN2 PTPN6
PTPN7 PTPRA PTRH2 PTRHD1 PTS PTTG1IP PUF60 PUM1 PURA PUS7 PVR PXDC1 PYCR1 PYGO1 PYM1 QARS QKI QNG1 QRICH1 QSOX1 R3HCC1 R3HDM2 R3HDM4 RAB10 RAB11A
RAB11FIP5 RAB13 RAB1A RAB1B RAB23 RAB27A RAB2B RAB31 RAB33B RAB3A RAB3GAP1 RAB3GAP2 RAB3IL1 RAB40B RAB4BP RAB5A RAB5C RAB6A RAB6B RAB6C RAB9A RABEPK RABGAP1 RABL3 RABL6
RAC1 RACK1 RAD21 RAD21L1 RAD23B RAD51AP1 RAD9A RAF1 RAG2 RALB RALBP1 RALGDS RALY RAMP1 RAN RANBP3 RANBP6 RANBP9 RANGAP1 RAP1A RAP1GDS1 RAP2C RAPGEF3 RARRES2 RARS2
RASA1 RASAL3 RASEF RASGRP2 RBBP7 RBBP8NL RBFOX2 RBIS RBM11 RBM17 RBM22 RBM23 RBM25 RBM26 RBM3 RBM34 RBM38 RBM39 RBM42 RBM48 RBM5 RBM7 RBM8A RBMS1 RBMS3
RBMX2 RBMXL3 RBPJ RCAN1 RCBTB1 RCC1L RCN1 RCN2 RCOR1 RCOR2 RCSD1 RDH11 REC114 RECK RECQL REEP1 REEP3 REEP5 REG3G RELA RELN REM1 REPIN1 RERE RERG
REST RETREG2 RETREG3 RETSAT REV1 REXO2 RFK RFPL1 RFPL3 RFTN1 RFTN2 RFX5 RGCC RGPD2 RGS1 RGS18 RGS2 RGS22 RGS3 RGS5 RGS6 RHBDD3 RHCE RHD RHEB
RHNO1 RHOA RHOB RHOC RHOQ RHOT1 RIBC1 RICTOR RIGI RIMBP2 RIMS1 RING1 RINT1 RIOK3 RIOX2 RIPOR1 RIPOR3 RIPPLY3 RMC1 RMDN2 RMDN3 RMND1 RNASE1 RNASEK-C17orf49 RNF11
RNF114 RNF115 RNF122 RNF126 RNF13 RNF130 RNF135 RNF207 RNF216 RNF32 RNF44 RNF7 RNFT2 RNH1 RNLS RNPEPL1 RNPS1 RO60 ROCK1 ROGDI ROMO1 RPA1 RPA3 RPAP2 RPE
RPF2 RPGR RPL10 RPL10A RPL11 RPL14 RPL15 RPL17-C18orf32 RPL18 RPL18A RPL19 RPL21 RPL22 RPL23 RPL24 RPL26L1 RPL27 RPL27A RPL28 RPL30 RPL32 RPL34 RPL35 RPL35A RPL36A
RPL36AL RPL37 RPL37A RPL38 RPL39 RPL4 RPL41 RPL5 RPL6 RPL8 RPL9 RPLP0 RPLP1 RPLP2 RPN1 RPN2 RPP30 RPRD2 RPS10 RPS11 RPS13 RPS14 RPS15 RPS15A RPS16
RPS17 RPS18 RPS19 RPS19BP1 RPS20 RPS21 RPS23 RPS24 RPS25 RPS26 RPS27A RPS27L RPS28 RPS29 RPS3 RPS3A RPS4X RPS5 RPS6 RPS6KA1 RPS7 RPS8 RPS9 RPUSD3 RRBP1
RRN3 RRS1 RSAD1 RSF1 RSL1D1 RSL24D1 RSPH1 RSPH10B RSPH10B2 RSPH4A RSPH6A RSPO2 RSRP1 RSU1 RTBDN RTCB RTKN RTL6 RTN1 RTN3 RTN4 RTRAF RUFY1 RUFY3 RUSC1
RUSC2 RUVBL1 RWDD1 RXRA RXRB RYBP RYK S100A10 S100A11 S100A13 S100A4 S100A5 S100A8 S100B SAA1 SACK1A SACK1B SAFB SAFB2 SAGE1 SALL2 SAMD10 SAMD11 SAMD14 SAMD9
SAMM50 SANBR SAP18 SAPCD1 SAR1B SARAF SARNP SARS1 SART1 SART3 SASH3 SAT1 SATB1 SATL1 SBF2 SBNO1 SBNO2 SBSPON SCAF1 SCAF11 SCAF8 SCAMP2 SCAMP3 SCAND3 SCD
SCD5 SCGB1C1 SCLT1 SCN10A SCN1B SCN3B SCN9A SCNM1 SCNN1A SCO2 SCOC SCP2 SCPEP1 SCRG1 SCRN1 SCRN3 SCYL1 SCYL2 SDCBP SDF4 SDHAF1 SDHAF3 SDHAF4 SDHB SDHC
SDHD SEC11A SEC11C SEC13 SEC16B SEC24A SEC31A SEC61B SEC61G SEC62 SEC63 SECISBP2 SECISBP2L SEL1L SELENOF SELENOK SELENOT SELENOW SEMA3F SEMA3G SEMA4A SEMA4C SEMA6A SENP3 SEPTIN10
SEPTIN11 SEPTIN2 SEPTIN5 SEPTIN7 SEPTIN9 SERBP1 SERF1A SERF1B SERGEF SERHL2 SERINC1 SERINC3 SERP1 SERP2 SERPINA3 SERPINB12 SERPINB6 SERPINE2 SERPINF1 SERPING1 SERPINI1 SERTAD1 SESN1 SET SETD2
SETD3 SETD5 SETD9 SETDB1 SF3A1 SF3A3 SF3B1 SF3B3 SF3B5 SF3B6 SFPQ SFRP4 SFRP5 SFSWAP SFXN3 SFXN5 SGIP1 SGK1 SGK2 SGSM2 SGSM3 SH2B2 SH2B3 SH2D4A SH3BGRL
SH3BGRL3 SH3BP5 SH3GL1 SH3RF2 SHANK2 SHARPIN SHISA3 SHISA4 SHISA5 SHKBP1 SHLD2 SHMT2 SHOC2 SIAH1 SIGLEC15 SINHCAF SIPA1L2 SIRT2 SIRT3 SIRT4 SKA2 SKAP2 SKIC8 SKP1 SLAMF7
SLC10A1 SLC10A7 SLC11A2 SLC12A7 SLC15A1 SLC15A4 SLC16A7 SLC17A8 SLC1A5 SLC22A14 SLC22A9 SLC24A4 SLC25A1 SLC25A18 SLC25A20 SLC25A22 SLC25A3 SLC25A36 SLC25A4 SLC25A44 SLC25A47 SLC25A5 SLC25A51 SLC25A6 SLC26A10P
SLC26A7 SLC26A9 SLC28A1 SLC29A3 SLC2A1 SLC2A3 SLC30A8 SLC30A9 SLC34A2 SLC35A2 SLC35B1 SLC35D2 SLC37A3 SLC38A10 SLC38A11 SLC38A2 SLC39A1 SLC39A10 SLC39A11 SLC39A13 SLC39A4 SLC39A6 SLC3A2 SLC40A1 SLC43A3
SLC44A1 SLC44A3 SLC49A4 SLC4A1 SLC4A1AP SLC4A7 SLC50A1 SLC5A12 SLC6A1 SLC6A17 SLC6A20 SLC71A2 SLC7A1 SLC7A8 SLC8B1 SLC9A7 SLCO4C1 SLCO6A1 SLF1 SLIRP SLPI SLTM SMAD2 SMAP2 SMARCA2
SMARCA5 SMARCC2 SMARCD1 SMARCE1 SMC1A SMC5 SMG1 SMG5 SMIM14 SMIM29 SMN1 SMOX SMPD4 SMS SMTNL2 SNAI2 SNAP25 SNAPIN SNCA SND1 SNF8 SNHG32 SNRNP200 SNRNP27 SNRNP48
SNRNP70 SNRPA SNRPA1 SNRPB SNRPB2 SNRPC SNRPD1 SNRPD2 SNRPF SNRPG SNTA1 SNU13 SNUPN SNW1 SNX1 SNX10 SNX13 SNX17 SNX19 SNX22 SNX25 SNX27 SNX32 SNX4 SNX5
SOCS3 SOD1 SOD2 SON SORBS1 SORBS3 SOX13 SP3 SP8 SPAG16 SPAG17 SPAG7 SPAG8 SPAG9 SPANXD SPARC SPARCL1 SPATA16 SPATA18 SPATA20 SPATA2L SPATA31G1 SPATA9 SPCS1 SPDYA
SPG11 SPG21 SPG7 SPIDR SPINK4 SPINT2 SPMIP4 SPMIP5 SPNS1 SPOCK2 SPOCK3 SPON2 SPP1 SPPL2A SPRED1 SPRY1 SPRYD3 SPTAN1 SPTBN1 SPTBN4 SPTLC3 SQSTM1 SREBF2 SREK1 SRFBP1
SRGN SRI SRL SRM SRP14 SRP19 SRP68 SRP72 SRP9 SRPK2 SRRD SRRM1 SRRM2 SRSF1 SRSF11 SRSF2 SRSF3 SRSF4 SRSF5 SRSF9 SS18 SS18L2 SSB SSBP2 SSH1
SSR1 SSR2 SSR4 SSRP1 SSU72 SSX1 SSX4 ST13 ST14 ST3GAL5 ST6GAL1 ST6GALNAC2 ST8SIA6 STAB2 STAC STAG2 STAMBP STARD3NL STARD7 STAT3 STAT5B STAU1 STEAP3 STEAP4 STEEP1
STIL STIP1 STK32B STK40 STMN2 STOM STOX1 STRA13 STRAP STX10 STX12 STX19 STX8 STXBP1 STXBP3 STYK1 SUB1 SUCLG1 SUCO SUDS3 SUGCT SUGP2 SUGT1 SULT1C3 SULT4A1
SUMF2 SUMO1 SUMO3 SUMO4 SUN1 SUN2 SUPT16H SUPT5H SUPV3L1 SURF1 SUSD5 SUSD6 SUZ12 SYCN SYCP3 SYF2 SYN1 SYNE2 SYNPO SYPL1 SYT13 SYT14 SYT4 SYVN1 SZRD1
TAB2 TACC1 TAF11 TAF13 TAF15 TAF2 TAF6 TAF9 TAFA4 TAGLN TAGLN3 TALDO1 TAMALIN TANK TAOK1 TAP1 TAPBP TARBP1 TARS1 TARS2 TARS3 TASOR TATDN1 TATDN2 TAX1BP1
TBC1D10A TBC1D14 TBC1D2 TBC1D22B TBC1D4 TBC1D8 TBC1D8B TBC1D9B TBCA TBCB TBK1 TBKBP1 TBL1XR1 TBL2 TBX21 TCEA1 TCEAL1 TCEAL3 TCEAL4 TCEAL9 TCEANC2 TCF20 TCF25 TCF3 TCF4
TCF7L1 TCP1 TCTN3 TDRD3 TDRD9 TEAD3 TECPR1 TECRL TEDC1 TEK TENT4A TEPSIN TERF2 TERF2IP TERT TES TESPA1 TET2 TET3 TEX2 TEX261 TEX35 TFAP4 TFDP1 TFDP2
TFE3 TFEB TFF1 TFPT TFRC TGDS TGFBI TGFBR2 TGFBR3 TGM7 TGOLN2 THAP11 THAP12 THAP4 THAP7 THBS2 THOC2 THOC7 THY1 TICAM2 TIGD4 TIGD5 TIGD6 TIGD7 TIMM13
TIMM17A TIMM17B TIMM21 TIMM22 TIMM23B TIMM44 TIMM8A TIMM8B TIMM9 TIMMDC1 TIMP1 TIMP2 TIMP3 TINF2 TIPE3 TIRAP TJP1 TK2 TKT TLCD3B TLE2 TLE5 TLK1 TLK2 TLN1
TLN2 TM2D1 TM2D3 TM4SF1 TM6SF2 TM9SF2 TM9SF3 TM9SF4 TMA16 TMA7 TMBIM6 TMC6 TMED1 TMED10 TMED2 TMED9 TMEM109 TMEM115 TMEM117 TMEM123 TMEM126B TMEM128 TMEM130 TMEM131 TMEM134
TMEM147 TMEM14B TMEM150A TMEM165 TMEM168 TMEM176A TMEM18 TMEM184C TMEM196 TMEM203 TMEM214 TMEM222 TMEM230 TMEM243 TMEM248 TMEM25 TMEM254 TMEM263 TMEM268 TMEM43 TMEM44 TMEM50B TMEM53 TMEM59 TMEM59L
TMEM63B TMEM68 TMEM70 TMEM80 TMEM92 TMEM9B TMF1 TMIE TMPRSS11A TMPRSS15 TMPRSS4 TMSB10 TMSB4X TMSB4Y TMT1A TMTC1 TMTC3 TMUB1 TMX2 TMX3 TMX4 TNFAIP6 TNFAIP8 TNFRSF10B TNFRSF10C
TNFRSF12A TNFRSF9 TNIK TNIP2 TNKS TNNC1 TNPO1 TNPO2 TNPO3 TNS1 TNS2 TNS3 TOB1 TOLLIP TOMM20 TOMM22 TOMM40 TOMM7 TOPORS TOR1AIP2 TOR3A TP53I11 TPD52 TPI1 TPM2
TPM4 TPMT TPP1 TPPP TPR TPRKB TPRN TPT1 TRAF4 TRAK2 TRAM1 TRAPPC12 TRAPPC14 TRAPPC2L TRAPPC3 TRAPPC6A TRIAP1 TRIM13 TRIM16 TRIM16L TRIM28 TRIM38 TRIM44 TRIM49 TRIM5
TRIM51 TRIM63 TRIM7 TRIM8 TRIP6 TRIR TRMT61A TRPC3 TRPV6 TRUB1 TSC1 TSC2 TSC22D1 TSC22D3 TSC22D4 TSEN15 TSEN34 TSFM TSHZ2 TSKU TSLIG2 TSLIG3A TSNAX TSPAN12 TSPAN13
TSPAN3 TSPAN8 TSPYL1 TSPYL2 TSR3 TTBK1 TTBK2 TTC14 TTC19 TTC23 TTF2 TTI1 TTN TTYH2 TUB TUBA1A TUBA4A TUBB TUBB6 TUSC2 TUT1 TUT4 TWF2 TWIST1 TXN
TXN2 TXNDC11 TXNDC17 TXNIP TXNL1 TXNL4A TXNRD1 TYK2 TYRO3 TYROBP TYW5 U2AF2 UAP1 UBA1 UBA2 UBA52 UBA6 UBAP1 UBAP2 UBAP2L UBB UBC UBE2C UBE2D1 UBE2D2
UBE2D3 UBE2D4 UBE2E1 UBE2E2 UBE2F UBE2L3 UBE2L6 UBE2N UBE2O UBE2Q2 UBE2V1 UBE2V2 UBE2Z UBE3A UBE3D UBE4B UBIAD1 UBL3 UBL4A UBL5 UBN1 UBQLN1 UBR1 UBR3 UBTD1
UBTF UBXN11 UBXN2B UBXN6 UCHL1 UCMA UCP2 UFD1 UFM1 UFSP2 UGGT2 UGP2 UHMK1 ULK4 UNC13A UNC13C UNC45A UNC80 UNG UPK3B UQCR10 UQCR11 UQCRB UQCRC1 UQCRFS1
UQCRH UQCRQ URM1 UROD UROS USB1 USE1 USO1 USP11 USP14 USP19 USP22 USP24 USP33 USP4 USP47 USP48 USP5 USP6NL USP7 USP9X USPL1 UTP14A UTP14C UTP23
UTP6 UTY VAMP1 VAMP2 VAMP3 VAMP4 VAPB VBP1 VCL VCP VCY1B VDAC1 VDAC2 VDAC3 VEGFA VGF VGLL4 VIM VIRMA VOPP1 VPS16 VPS28 VPS36 VPS37C VPS39
VPS4A VPS4B VPS51 VPS52 VPS72 VTI1A VWA1 WARS1 WASF2 WASHC2A WBP2 WDR1 WDR12 WDR17 WDR45 WDR45B WDR55 WDR6 WDR73 WDR76 WDR77 WDR82 WDR83OS WIF1 WIPF1
WIPF2 WIPI2 WLS WNK1 WNK2 WNT10B WNT3A WSB1 WTAP WWC2 WWP1 WWP2 WWTR1 XAGE2 XKR8 XPC XPNPEP3 XPO1 XPO5 XPO6 XPO7 XPOT XRCC1 XRCC4 XRCC5
XRCC6 YARS1 YBX1 YBX3 YEATS2 YEATS4 YES1 YIPF1 YIPF2 YIPF6 YJU2B YLPM1 YME1L1 YS003 YTHDC1 YTHDF1 YWHAB YWHAE YWHAH YWHAQ YWHAZ YY1 YY1AP1 ZBED1 ZBED10P
ZBP1 ZBTB16 ZBTB18 ZBTB20 ZBTB22 ZBTB4 ZBTB44 ZBTB9 ZC3H11A ZC3H15 ZC3H6 ZC3H7A ZC3H7B ZCCHC24 ZCCHC8 ZCCHC9 ZCRB1 ZDBF2 ZDHHC11 ZDHHC19 ZDHHC5 ZDHHC6 ZDHHC7 ZDHHC8 ZFAND2B
ZFAND3 ZFAND4 ZFAND5 ZFC3H1 ZFP36 ZFP36L1 ZFP36L2 ZFP69 ZFR ZFYVE16 ZFYVE26 ZGRF1 ZIC1 ZIC2 ZIM3 ZMAT2 ZMIZ1 ZMIZ2 ZMPSTE24 ZMYM2 ZMYM3 ZMYM5 ZMYM6 ZMYND11 ZNF14
ZNF146 ZNF181 ZNF189 ZNF212 ZNF221 ZNF230 ZNF236 ZNF28 ZNF284 ZNF286A ZNF30 ZNF300 ZNF32 ZNF326 ZNF329 ZNF331 ZNF337 ZNF354C ZNF384 ZNF385A ZNF385B ZNF419 ZNF426 ZNF428 ZNF440
ZNF442 ZNF443 ZNF444 ZNF462 ZNF485 ZNF511 ZNF512B ZNF521 ZNF526 ZNF546 ZNF547 ZNF551 ZNF554 ZNF562 ZNF563 ZNF565 ZNF574 ZNF579 ZNF581 ZNF584 ZNF594 ZNF595 ZNF605 ZNF607 ZNF609
ZNF623 ZNF624 ZNF629 ZNF641 ZNF669 ZNF670 ZNF672 ZNF678 ZNF680 ZNF687 ZNF692 ZNF7 ZNF704 ZNF706 ZNF721 ZNF75A ZNF75D ZNF76 ZNF768 ZNF786 ZNF791 ZNF799 ZNF80 ZNF813 ZNF816
ZNF823 ZNF83 ZNF91 ZNG1F ZNRF2 ZNRF4 ZRANB1 ZRANB2 ZSCAN22 ZSCAN29 ZSWIM5 ZSWIM8 ZUP1 ZYX
